cone dystrophy
Homo sapiens, GenCC gene-disease validity submissions

Identifier: MONDO:0000455

Genes (7):
- CNGB3 (cyclic nucleotide gated channel subunit beta 3): supportive (autosomal dominant, Orphanet) PMID:15161866
- GNAT2 (G protein subunit alpha transducin 2): supportive (autosomal dominant, Orphanet) PMID:14609822
- GUCA1A (guanylate cyclase activator 1A): supportive (autosomal dominant, Orphanet) PMID:9425234 PMID:15735604
- IRX5 (iroquois homeobox 5): moderate (autosomal dominant, PanelApp Australia) PMID:33891002
- IRX6 (iroquois homeobox 6): moderate (autosomal dominant, PanelApp Australia) PMID:33891002
- PDE6C (phosphodiesterase 6C): supportive (autosomal dominant, Orphanet) PMID:19615668
- RP1L1 (RP1 like 1): limited (autosomal recessive, G2P) PMID:25692141
